Gene set: short palpebral fissure
Species: Homo sapiens
Database: Harmonizome dataset HPO Gene-Disease Associations
Description: Distance between the medial and lateral canthi is more than 2 SD below the mean for age (objective); or, apparently reduced length of the palpebral fissures. (Human Phenotype Ontology, HP_0012745)
Link: http://compbio.charite.de/hpoweb/showterm?id=HP:0012745
Set type: phenotype
Association: gene-phenotype associations by mapping disease genes to disease phenotypes
Measurement: association by data aggregation

Genes (22):
STAC3, TBX1, KCNJ2, LIFR, DCHS1, MYCN, TBX15, SLX4, SMOC1, CEP57, THOC6, GJA1, RAPSN, LMNA, ZMPSTE24, DOK7, RBPJ, MOGS, RBM10, ORC1, FAT4, SOX9
